# Brain Edema

Organism: Homo sapiens
Source: Enrichr library DisGeNET
Set type: genes associated with a disease
Resource: https://www.disgenet.org

Genes (62):
- ABCC8 (ATP binding cassette subfamily C member 8)
- ACAD9 (acyl-CoA dehydrogenase family member 9)
- ACADM (acyl-CoA dehydrogenase medium chain)
- AQP1 (aquaporin 1 (Colton blood group))
- AQP4 (aquaporin 4)
- ASL (argininosuccinate lyase)
- ASS1 (argininosuccinate synthase 1)
- AVPR1A (arginine vasopressin receptor 1A)
- BCKDHA (branched chain keto acid dehydrogenase E1 subunit alpha)
- BCKDHB (branched chain keto acid dehydrogenase E1 subunit beta)
- C5 (complement C5)
- CACNA1A (calcium voltage-gated channel subunit alpha1 A)
- CP (ceruloplasmin)
- CPS1 (carbamoyl-phosphate synthase 1)
- CRP (C-reactive protein)
- CXCL2 (C-X-C motif chemokine ligand 2)
- DBT (dihydrolipoamide branched chain transacylase E2)
- DMD (dystrophin)
- EDN1 (endothelin 1)
- F2 (coagulation factor II, thrombin)
- F2R (coagulation factor II thrombin receptor)
- FOXRED1 (FAD dependent oxidoreductase domain containing 1)
- GFAP (glial fibrillary acidic protein)
- HMOX1 (heme oxygenase 1)
- ICAM1 (intercellular adhesion molecule 1)
- IL18 (interleukin 18)
- KCNQ2 (potassium voltage-gated channel subfamily Q member 2)
- LAMA2 (laminin subunit alpha 2)
- MMP9 (matrix metallopeptidase 9)
- MYL9 (myosin light chain 9)
- MYLK (myosin light chain kinase)
- NAXE (NAD(P)HX epimerase)
- NDUFA1 (NADH:ubiquinone oxidoreductase subunit A1)
- NDUFA11 (NADH:ubiquinone oxidoreductase subunit A11)
- NDUFAF1 (NADH:ubiquinone oxidoreductase complex assembly factor 1)
- NDUFAF2 (NADH:ubiquinone oxidoreductase complex assembly factor 2)
- NDUFAF3 (NADH:ubiquinone oxidoreductase complex assembly factor 3)
- NDUFAF4 (NADH:ubiquinone oxidoreductase complex assembly factor 4)
- NDUFAF5 (NADH:ubiquinone oxidoreductase complex assembly factor 5)
- NDUFB3 (NADH:ubiquinone oxidoreductase subunit B3)
- NDUFB9 (NADH:ubiquinone oxidoreductase subunit B9)
- NDUFS1 (NADH:ubiquinone oxidoreductase core subunit S1)
- NDUFS2 (NADH:ubiquinone oxidoreductase core subunit S2)
- NDUFS3 (NADH:ubiquinone oxidoreductase core subunit S3)
- NDUFS4 (NADH:ubiquinone oxidoreductase subunit S4)
- NDUFS6 (NADH:ubiquinone oxidoreductase subunit S6)
- NDUFV1 (NADH:ubiquinone oxidoreductase core subunit V1)
- NDUFV2 (NADH:ubiquinone oxidoreductase core subunit V2)
- NOS2 (nitric oxide synthase 2)
- NPPB (natriuretic peptide B)
- NUBPL (NUBP iron-sulfur cluster assembly factor, mitochondrial)
- OTC (ornithine transcarbamylase)
- PLAT (plasminogen activator, tissue type)
- PLAU (plasminogen activator, urokinase)
- S100B (S100 calcium binding protein B)
- SERPINE2 (serpin family E member 2)
- SLC25A13 (solute carrier family 25 member 13)
- SLC7A11 (solute carrier family 7 member 11)
- TIMMDC1 (translocase of inner mitochondrial membrane domain containing 1)
- TMEM126B (transmembrane protein 126B)
- TNF (tumor necrosis factor)
- VEGFA (vascular endothelial growth factor A)
